Organism: Homo sapiens
Source: Enrichr library BioPlex 2017
Set type: proteins that physically interact with the named protein or belong to its complex
Resource: http://bioplex.hms.harvard.edu/

Genes (87):
- PRPF8 (pre-mRNA processing factor 8)
- BPIFA2 (BPI fold containing family A member 2)
- CST5 (cystatin D)
- CDC40 (cell division cycle 40)
- PIGR (polymeric immunoglobulin receptor)
- SLC4A1AP (solute carrier family 4 member 1 adaptor protein)
- NAA38 (N-alpha-acetyltransferase 38, NatC auxiliary subunit)
- ZRSR2 (zinc finger CCCH-type, RNA binding motif and serine/arginine rich 2)
- CD2BP2 (CD2 cytoplasmic tail binding protein 2)
- ZMAT5 (zinc finger matrin-type 5)
- EFTUD2 (elongation factor Tu GTP binding domain containing 2)
- SF3A1 (splicing factor 3a subunit 1)
- RBM22 (RNA binding motif protein 22)
- TSSC4 (tumor suppressing subtransferable candidate 4)
- PRPF3 (pre-mRNA processing factor 3)
- DDX20 (DEAD-box helicase 20)
- TXNL4A (thioredoxin like 4A)
- CLNS1A (chloride nucleotide-sensitive channel 1A)
- LSM1 (LSM1 homolog, mRNA degradation associated)
- GEMIN4 (gem nuclear organelle associated protein 4)
- SMR3B (submaxillary gland androgen regulated protein 3B)
- SNRPB (small nuclear ribonucleoprotein polypeptides B and B1)
- ZG16B (zymogen granule protein 16B)
- GPATCH11 (G-patch domain containing 11)
- GEMIN8 (gem nuclear organelle associated protein 8)
- CRNKL1 (crooked neck pre-mRNA splicing factor 1)
- TGS1 (trimethylguanosine synthase 1)
- RNPC3 (RNA binding region (RNP1, RRM) containing 3)
- SNRPA (small nuclear ribonucleoprotein polypeptide A)
- IGHA1 (immunoglobulin heavy constant alpha 1)
- ZCRB1 (zinc finger CCHC-type and RNA binding motif containing 1)
- TFIP11 (tuftelin interacting protein 11)
- SF3B4 (splicing factor 3b subunit 4)
- LSM5 (LSM5 homolog, U6 small nuclear RNA and mRNA degradation associated)
- PPIE (peptidylprolyl isomerase E)
- SNRPB2 (small nuclear ribonucleoprotein polypeptide B2)
- WBP4 (WW domain binding protein 4)
- SMN2 (survival of motor neuron 2, centromeric)
- SF3A3 (splicing factor 3a subunit 3)
- SNRNP200 (small nuclear ribonucleoprotein U5 subunit 200)
- AQR (aquarius intron-binding spliceosomal factor)
- MEPCE (methylphosphate capping enzyme)
- RSRC1 (arginine and serine rich coiled-coil 1)
- SNRNP48 (small nuclear ribonucleoprotein U11/U12 subunit 48)
- SF3B1 (splicing factor 3b subunit 1)
- XAB2 (XPA binding protein 2)
- CMTR2 (cap methyltransferase 2)
- SNW1 (SNW domain containing 1)
- TUT1 (terminal uridylyl transferase 1, U6 snRNA-specific)
- AKAP7 (A-kinase anchoring protein 7)
- GEMIN6 (gem nuclear organelle associated protein 6)
- CST4 (cystatin S)
- LOC100130932
- TOE1 (target of EGR1, exonuclease)
- SNRPD2 (small nuclear ribonucleoprotein D2 polypeptide)
- PRPF31 (pre-mRNA processing factor 31)
- SNRPD1 (small nuclear ribonucleoprotein D1 polypeptide)
- LSM2 (LSM2 homolog, U6 small nuclear RNA and mRNA degradation associated)
- GPBP1L1 (GC-rich promoter binding protein 1 like 1)
- SNRPG (small nuclear ribonucleoprotein polypeptide G)
- GEMIN2 (gem nuclear organelle associated protein 2)
- WDR83 (WD repeat domain 83)
- PRPF6 (pre-mRNA processing factor 6)
- SART3 (spliceosome associated factor 3, U4/U6 recycling protein)
- CWF19L2 (CWF19 like cell cycle control factor 2)
- GEMIN5 (gem nuclear organelle associated protein 5)
- LSM10 (LSM10, U7 small nuclear RNA associated)
- DHX35 (DEAH-box helicase 35)
- SF3A2 (splicing factor 3a subunit 2)
- CST1 (cystatin SN)
- DDX23 (DEAD-box helicase 23)
- SNRPA1 (small nuclear ribonucleoprotein polypeptide A')
- GPATCH1 (G-patch domain containing 1)
- SNRPD3 (small nuclear ribonucleoprotein D3 polypeptide)
- HTATSF1 (HIV-1 Tat specific factor 1)
- PAXBP1 (PAX3 and PAX7 binding protein 1)
- SNRPE (small nuclear ribonucleoprotein polypeptide E)
- SNRPN (small nuclear ribonucleoprotein polypeptide N)
- PRPF4 (pre-mRNA splicing tri-snRNP complex factor PRPF4)
- SNRNP70 (small nuclear ribonucleoprotein U1 subunit 70)
- SNRNP40 (small nuclear ribonucleoprotein U5 subunit 40)
- PDCD7 (programmed cell death 7)
- SNRNP35 (small nuclear ribonucleoprotein U11/U12 subunit 35)
- ISY1 (ISY1 spliceosome associated protein)
- KLHL8 (kelch like family member 8)
- LSM11 (LSM11, U7 small nuclear RNA associated)
- SNRPC (small nuclear ribonucleoprotein polypeptide C)

Gene list: SNRPF
